Organism: Homo sapiens
Source: Harmonizome dataset PFOCR Pathway Figure Associations 2024
Set type: pathway
Association: protein-pathway associations extracted from figures in published literature
Measurement: association by literature curation

Genes (24):
- MTHFD1 (methylenetetrahydrofolate dehydrogenase, cyclohydrolase and formyltetrahydrofolate synthetase 1)
- MTR (5-methyltetrahydrofolate-homocysteine methyltransferase)
- MTHFR (methylenetetrahydrofolate reductase)
- BHMT2 (betaine--homocysteine S-methyltransferase 2)
- ABCG2 (ATP binding cassette subfamily G member 2 (JR blood group))
- ADORA2A (adenosine A2a receptor)
- ADO (2-aminoethanethiol dioxygenase)
- ATIC (5-aminoimidazole-4-carboxamide ribonucleotide formyltransferase/IMP cyclohydrolase)
- MTHFD2 (methylenetetrahydrofolate dehydrogenase (NADP+ dependent) 2, methenyltetrahydrofolate cyclohydrolase)
- SHMT2 (serine hydroxymethyltransferase 2)
- DHFR (dihydrofolate reductase)
- FOLH1 (folate hydrolase 1)
- TYMS (thymidylate synthetase)
- MTHFD1L (methylenetetrahydrofolate dehydrogenase (NADP+ dependent) 1 like)
- GART (phosphoribosylglycinamide formyltransferase, phosphoribosylglycinamide synthetase, phosphoribosylaminoimidazole synthetase)
- SHMT1 (serine hydroxymethyltransferase 1)
- AHCYL1 (adenosylhomocysteinase like 1)
- GGH (gamma-glutamyl hydrolase)
- MTRR (5-methyltetrahydrofolate-homocysteine methyltransferase reductase)
- FPGS (folylpolyglutamate synthase)
- BHMT (betaine--homocysteine S-methyltransferase)
- PPAT (phosphoribosyl pyrophosphate amidotransferase)
- ABCC4 (ATP binding cassette subfamily C member 4 (PEL blood group))
- SLC25A32 (solute carrier family 25 member 32)

Gene list: PMC3044438__F3
Identifying genomic and developmental causes of adverse drug reactions in children (Pathway Figure Optical Character Recognition, )
Study: PMC3044438
Link: https://pfocr.wikipathways.org/figures/PMC3044438__F3.html
